Gene list: N4BP2L2
Species: Homo sapiens
Database: Harmonizome dataset Pathway Commons Protein-Protein Interactions
Description: NEDD4 binding protein 2-like 2.  (NCBI Entrez Gene Database, 10443)
Link: http://www.ncbi.nlm.nih.gov/gene/10443
Set type: interacting protein
Association: protein-protein associations from low-throughput or high-throughput protein-protein interaction data
Measurement: association by data aggregation

Genes (32):
- DDX23 (DEAD-box helicase 23)
- GPHN (gephyrin)
- HNF4A (hepatocyte nuclear factor 4 alpha)
- HOXA1 (homeobox A1)
- KDM5B (lysine demethylase 5B)
- LGR4 (leucine rich repeat containing G protein-coupled receptor 4)
- LSM2 (LSM2 homolog, U6 small nuclear RNA and mRNA degradation associated)
- LSM4 (LSM4 homolog, U6 small nuclear RNA and mRNA degradation associated)
- LSM6 (LSM6 homolog, U6 small nuclear RNA and mRNA degradation associated)
- LSM7 (LSM7 homolog, U6 small nuclear RNA and mRNA degradation associated)
- MEPCE (methylphosphate capping enzyme)
- NAA38 (N-alpha-acetyltransferase 38, NatC auxiliary subunit)
- PFDN1 (prefoldin subunit 1)
- PFDN4 (prefoldin subunit 4)
- PFDN5 (prefoldin subunit 5)
- PFDN6 (prefoldin subunit 6)
- PPIH (peptidylprolyl isomerase H)
- PRP4K (pre-mRNA processing factor kinase PRP4K)
- PRPF3 (pre-mRNA processing factor 3)
- PRPF31 (pre-mRNA processing factor 31)
- PRPF4 (pre-mRNA splicing tri-snRNP complex factor PRPF4)
- PRPF6 (pre-mRNA processing factor 6)
- PRPF8 (pre-mRNA processing factor 8)
- RBM42 (RNA binding motif protein 42)
- SART1 (spliceosome associated factor 1, recruiter of U4/U6.U5 tri-snRNP)
- SNRNP27 (small nuclear ribonucleoprotein U4/U6.U5 subunit 27)
- SNRNP40 (small nuclear ribonucleoprotein U5 subunit 40)
- TUT1 (terminal uridylyl transferase 1, U6 snRNA-specific)
- TXNL4A (thioredoxin like 4A)
- UBC (ubiquitin C)
- USP39 (ubiquitin specific peptidase 39)
- VBP1 (VHL binding protein 1)
